# trehalose catabolic process

Organism: Candida tropicalis MYA-3404
Source: Gene Ontology annotations
Aspect: biological process
Evidence codes: IEA electronic annotation

The chemical reactions and pathways resulting in the breakdown of trehalose, a disaccharide that consists of two molecules of glucose and is isomeric with sucrose.

Genes annotated directly (3):
- ATC1 (alpha,alpha-trehalase): acts upstream of or within, IEA
- NTH1 (alpha,alpha-trehalase NTH1): acts upstream of or within, IEA
- SNF1 (AMP-activated serine/threonine-protein kinase catalytic subunit): acts upstream of or within, IEA

Identifier: GO:0005993
Synonyms: mycose catabolic process; mycose catabolism; mykose catabolic process; mykose catabolism; trehalose breakdown; trehalose catabolism
Parent terms: is a trehalose metabolic process; is a disaccharide catabolic process
